Organism: Mus musculus
Source: MSigDB 2026.2.Mm, Mammalian Phenotype Ontology

Members (109):
Abcb4, Ackr1, Adipoq, Ager, Ank, Apoe, Bbln, Bmncr, Bmp3, Ccr2, Cd47, Chsy1, Ciita, Clcn7, Cldn18, Clec11a, Clec2d, Cnmd, Col1a1, Col2a1, Csf1, Cst5, Ctsk, Esrra, Evc2,
F2r, Fam20c, Farp2, Fgfr3, Fig4, Fzd9, Gata1, Gnptab, Gpr65, Gsk3b, Hfe, Ibsp, Idh2, Idua, Ifitm5, Inpp5d, Irak3, Isg15, Itln1, Jdp2, Kitl, Klf10, Lgals3, Lrp4, Lrrk1,
Mcph1, Mecom, Mepe, Mfap2, Mir188, Mir338, Nbr1, Ncor2, Nfe2, Nos1, Notch2, Notch3, P3h1, P3h4, Pcdh7, Pdia3, Pdk4, Phex, Plcg2, Plekhm1, Postn, Ppib, Prdm5, Ptpn2, Ptpre,
Pyy, Rassf2, Rin3, Ror2, Runx3, Scube2, Selenow, Serpinf1, Sfrp4, Sh3bp2, Siglec15, Slc10a7, Socs2, Son, Sost, Sostdc1, Spon1, Stat1, Thra, Tmem119, Tmem178, Tmem263, Tmem64, Tnfrsf11a, Tnfsf11,
Tnfsf14, Twsg1, Tyrobp, Vdr, Wdr4, Wwox, Xylt1, Zbtb40, Zfp467

Set: MP_ABNORMAL_TRABECULAR_BONE_VOLUME
any anomaly in the amount of space occupied by trabecular bone tissue in the skeleton
Exact source: MP:0010877
